# GO0002053 positive regulation of mesenchymal cell proliferation

Organism: Rattus norvegicus
Source: miEAA, miRWalk GO mature

microRNAs (6):
- rno-miR-214-3p
- rno-miR-144-3p
- rno-let-7a-5p
- rno-miR-18a-5p
- rno-miR-34a-5p
- rno-miR-494-3p
